Transcription factor: NHLH1 (nescient helix-loop-helix 1)
Species: Homo sapiens
Database: ChEA3, ARCHS4 co-expression library
Content: the 300 genes whose expression follows the factor's most closely across public RNA-seq samples

Co-expressed genes (300):
UNCX, MAP6, KLHL35, NEUROG1, FNDC5, ELAVL3, SCRT1, LHX5, CNTN2, ASIC1, PHF21B, EBF3, INSM1, PCBP4, GPC2, XKR7, DPYSL4, CNIH2, NKAIN1, TAGLN3, ELAVL4, MAP1B, NEFM, INA, CHST8,
KIF5C, ROBO3, NHLH2, IGFBPL1, EOMES, LHX2, DRD2, CDKN1C, MDGA1, TUBB3, MYT1, DLL3, TUBA1A, GDAP1L1, LINGO1, RPS15AP38, CELF3, DCC, SCRT2, TMEM200B, STMN2, DDAH2, TMEM169, DISP3, RGMB,
GNG8, APC2, CTXN1, CELF5, ONECUT2, NKAIN4, RCOR2, TUBB2B, INSM2, EBF2, RND2, CRABP1, MEX3A, GRM2, BASP1, TCAF1, TPSG1, SSBP3, ISLR2, STMN4, TMEM121B, EFS, CRMP1, BRSK2, DPYSL3,
RHBDL3, BARHL2, GPR153, DRAXIN, LRRC55, DMRTA2, CABP7, P2RX3, IGDCC3, NACAD, CELSR3, DPYSL5, TSPAN11, GDF11, LHX1, STMN3, TP53I11, SOX11, MAP4K4, GDI1, ZNF48, LEMD1, PLPPR3, CHRNA3, ATCAY,
CECR2, SNN, EYA2, FAM171A2, DACH1, MIDN, PTH2, KALRN, BTBD17, H3P6, NAV1, STAG2, SINHCAFP3, CNTFR, PPP1R17, ANO8, CARMIL3, H3-3A, TAC3, NCAM1, SHC2, CAMKV, ZFHX2, ZNF618, NPIPA3,
MTCL3, AUTS2, GNG3, SERF1B, CACNB3, MARCKSL1, KHDRBS3, MSANTD3-TMEFF1, MPP3, PRPH, KIAA0408, SBK1, NEUROD4, RSPO3, CPNE9, GPR173, SMARCA4, PAGR1, RBP1, LENG9, SVBP, PPP1R1A, OLIG3, LHX9, ZNF775,
GTF2IP1, TMEM200C, ELAVL2, CBFA2T2, NOVA2, FBLL1, FEZF1, ZNF608, ST18, TPBGL, DTX3, EBF1, FAM219A, ANKRD13B, KLHDC8B, AGPAT4, RUFY3, CHD7, TLX3, TENM4, CHD4, TCP10L, ELFN1, CASTOR3P, INAFM1,
GAREM2, ARK2C, VAV2, GREB1L, NFASC, TBR1, HNRNPA1P40, SYT5, NTRK1, TMEM163, BCL7A, REEP2, RPL17P25, NEUROG2, RIMS3, MLLT11, KLHDC8A, REM2, FAM89B, SHF, GAL3ST4, GAP43, SOX12, SEPTIN3, DEFB104B,
THSD7A, SRRM4, MDK, DEFB104A, NAT14, CHRNA4, NDUFB8, PALM, DYNC1I2, SEZ6L2, UCHL1, GPM6A, CCDC112, MANEAL, IGLON5, CUTA, TSPAN18, THBS3, CERK, NUMBL, ARVCF, FSCN1, AFAP1, NDN, NIPSNAP1,
EPHB2, TTC9B, PPP2R5B, NPM1P40, SEMA6C, POU4F1, MAGED4B, ZIC1, CAMK2N2, TLCD3B, RAB15, BICD1, ZBTB46, FEZF2, NME7, TM7SF2, AFDN, DBN1, GNAZ, RBFOX2, ZNF579, NYAP1, KLC1, H3P36, SMPD3,
ST8SIA2, TUBAP2, POU3F1, MARK4, DALRD3, TMEFF1, EFNA3, RPL37A, FAM110A, RTL8C, PIN4P1, FAM171A1, RPS15AP11, SPINK9, ZFHX4, MATCAP1, GRIN2D, ZC3H13, SORCS2, NREP, PCGF2, DUSP8, ROBO1, HES6, ZNF358,
ONECUT3, SLIT1, MORN4, PGM5P2, TTC3, CTNND2, MAB21L3, POU3F2, MICAL1, JPT1, MAP2, SPSB4, DBNDD1, TMEM198, ZSCAN18, IGF2BP2, APLP1, ATAT1, GDPD1, CACNG7, XKR4, SANBR, CNGB1, B3GAT1, LCMT2
